GO term: positive regulation of positive chemotaxis
Species: Sus scrofa
Database: Gene Ontology annotations
Description: Any process that activates or increases the frequency, rate or extent of the directed movement of a motile cell or organism towards a higher concentration in a concentration gradient of a specific chemical.
Identifier: GO:0050927
Synonyms: up regulation of positive chemotaxis; up-regulation of positive chemotaxis; upregulation of positive chemotaxis
Parent terms: is a positive regulation of chemotaxis; is a regulation of positive chemotaxis
Regulates: positively regulates positive chemotaxis
Child terms with annotated genes: induction of positive chemotaxis (9)
Aspect: biological process
Evidence codes: IEA electronic annotation; ISS sequence or structural similarity

Genes annotated directly (1):
- VEGFA (vascular endothelial growth factor A): involved in, IEA; ISS

Genes annotated directly: involved in, IEA (6):
- CDH13 (cadherin 13)
- F2RL1 (F2R like trypsin receptor 1)
- F3 (coagulation factor III, tissue factor)
- F7 (coagulation factor VII)
- KDR (kinase insert domain receptor)
- NTRK3 (neurotrophic receptor tyrosine kinase 3)

Further genes annotated to more specific terms (8):
CXCL12, CXCL8, IL16, PGF, SCG2, VEGFB, VEGFC, VEGFD
